Organism: Xenopus tropicalis
Source: Gene Ontology annotations
Aspect: biological process
Evidence codes: IEA electronic annotation

Genes annotated directly (1):
- erbin (apurinic/apyrimidinic endodeoxyribonuclease 1): acts upstream of or within, IEA

GO term: negative regulation of nucleotide-binding oligomerization domain containing 2 signaling pathway
Any process that stops, prevents, or reduces the frequency, rate, or extent of the nucleotide-binding oligomerization domain containing 2 (NOD2) pathway.
Identifier: GO:0070433
Synonyms: negative regulation of NOD2 signaling pathway; negative regulation of nucleotide-binding oligomerization domain containing 2 signalling pathway
Parent terms: is a negative regulation of nucleotide-binding domain, leucine rich repeat containing receptor signaling pathway; is a regulation of nucleotide-binding oligomerization domain containing 2 signaling pathway
Regulates: negatively regulates nucleotide-binding oligomerization domain containing 2 signaling pathway
